Set: PMC5364060-NIHMS808256-supplement-supp table1.xlsx-EG1 Pathways Up - Genes-Oxidative Phosphorylation
Species: Homo sapiens
Database: Enrichr library Rummagene signatures
Study: PMC5364060
Set type: gene sets mined from supplementary tables of open-access papers
Resource: https://rummagene.com/

Labelled up (99):
SUCLG1, NDUFS3, MTRR, TIMM50, LDHA, CYC1, CPT1A, NDUFA9, SDHB, SLC25A4, COX17, SDHA, NDUFA3, ATP5F1EP2, IDH3G, TOMM70, MDH1, NDUFA1, PDHB, UQCRH, PDHX, HADHB, ATP5F1D, PHB2, NDUFC1,
UQCRQ, TIMM13, UQCRFS1, DLST, BDH2, IDH3B, ETFDH, UQCRFS1P1, ACO2, ABCB7, ECHS1, NDUFS4, NDUFB3, NDUFB2, ACADVL, PHYH, ATP5MC3, ATP6V1F, COX11, POLR2F, ATP5F1B, NDUFS6, COXFA4, PDHA1, NDUFA8,
SLC25A20, COX7C, ACADM, ATP5F1E, TIMM9, ATP6V1H, SUPV3L1, ATP5MC2, GLUD2, NDUFC2, GOT2, NDUFB8, NDUFC2-KCTD14, ACAA2, COX6C, CYB5A, GLUD1, ATP5MC1, ATP5F1C, AFG3L2, MRPL35, DECR1, ECH1, NNT, ACADSB,
NDUFA2, RHOT1, SDHC, ATP6V1G1, IDH3A, ATP5F1A, MRPL15, UQCRC2, COX15, UQCRHL, TIMM8B, MRPS30, SLC25A11, COX6B1, ATP5ME, MTX2, PRDX3, DLAT, MGST3, NDUFS1, ALAS1, ATP6AP1, HCCS, NDUFS2
